microRNA set: Fstl1
Species: Mus musculus
Database: miEAA, miRTarBase mature

microRNAs (4):
mmu-miR-136-5p mmu-miR-15a-5p mmu-miR-206-3p mmu-miR-9-5p
